# ZNF48 (zinc finger protein 48)

Organism: Homo sapiens
Source: ChEA3 tissue library, lymphatic
Content: genes co-expressed with the factor in samples of this tissue

Co-expressed genes (300):
PROB1, MYLK2, MIR1915HG, TMX2P1, TMEM121, KCTD17, RP11-613M10.8, ZSCAN2, NALCN, TMEM132A, ZSWIM1, USP22, CYP2AC1P, ZFP64, RBM15B, RETREG2, MMRN1, KCNIP1, MYH10, CCDC71, PPFIBP1, GNAT3, PPEF2, B3GALT6, PTDSS2,
EFNA5, RAB43P1, RELN, FBXO39, GJA1, KBTBD11, PRKAR1B, PIEZO2, EEF2, FLT4, TMEFF1, TFPI, TSSK5P, SPINDOC, LETM1, SNX12, CRISP2, RPP25, RP11-21G15.1, ABHD17B, SLC6A17, FZD9, ST6GALNAC3, EPHB4, PCDHGB4,
SRGAP2D, TADA2A, NXN, SULT1C4, SH3TC2, SNRPBP1, CYP26C1, TRIM37, CLPX, ANGPT2, LIPT2, THEM6, USP13, RTL10, ALKBH5, QRICH2, TIPE1, THBS1, CACTIN, SLURP1, MOV10L1, H2AC6, H2AC4, GALNT18, H4C5,
BCAT1, ACP4, RPL12P24, ITGB3, TMEM101, AL358113.1, H2AC17, SLC45A4, TMEM250, KLHL9, HEY1, GOLGA3, PLSCR4, PALD1, CCNY, CTB-159G17.4, PAFAH1B2, SMYD2, RP11-861L17.2, FAM171A2, STK32B, SSTR5, DLK2, POLR2D, TRBV10-3,
RP11-179D22.1, THSD7A, GTF2E1, VPS37D, RBM17P2, GJD3, CTNNB1, PHACTR2, H4C2, CH17-8C20.4, GCNT2P1, DOCK9, MEX3D, UGGT1, AGPS, AC005086.3, PCDHGA11, GID8, NUP43, TXNDC5, SPHK1, AC000078.5, PDP1, COL4A1, SLC2A12,
C12orf71, SPTAN1, ADAMTS6, EIF4B, TMOD2, GLRX5, CBX2, NONO, RPS14P8, RPL7AP2, TRIM65, AFAP1L1, COQ2, TIMM29, UNGP3, RAB42, RP11-43P8.2, B3GLCT, GCOM1, SCN5A, AC112198.1, TIGD5, TAF6L, PTGFRN, GTF3C1,
RP11-299L17.1, SPC24, SLC34A3, KCTD20, STARD7, HIRA, NOP9, RNF103-CHMP3, RNF152, OBSCN-AS1, CALR, CYP51A1P3, GPR143, CCDC138, ICMT, LAMA4, EXOC6, ASAH2B, DPY19L1, GGNBP1, ATP5PDP3, RP11-426K3.1, ATP11B, RP11-178C3.8, AC104650.1,
ZNF628, FAM174B, EFEMP1, AC073109.2, TIE1, NEURL2, PFAS, UBA6, PURG, F2RL1, RP11-386M24.5, TGFBRAP1, ZPR1, GIMAP8, RP11-9G10.1, ACVRL1, CTD-2235C13.1, ZSWIM5, ANKRD61, HMMR, NOVA2, NMT1, AP005901.1, BMS1P11, NECTIN3,
FLII, SLC5A4, SH3GL1P2, DDB1, STK25, RHOQP1, SOX4, ADD3, ZNF367, KLHL4, RC3H2, AC008264.4, USP5, LRRC1, NRARP, DNAL4, TLL1, PCDHGB8P, CTC-470E21.1, P4HA3, RPP40, RP11-1060J15.5, BMS1P9, NSD2, HSDL1,
EIF1AD, VN1R81P, TNIP2, GTF2A1, CLCN3, ZNF837, YY1P1, TOR1B, IGLC5, HDLBP, PDE8A, GZF1, GCNT2, RP5-972B16.2, EML2, MAPK12, OSTCP8, CFAP119, PHF23, SENP3, LLPHP2, NDUFA3P1, PGAP4, SLC30A9, FLNB,
ALDH1A1, FRMD8, FSCN1, C11orf42, XPNPEP1, N4BP3, ZFYVE9, HSD3BP5, CTDP1, ENO1P4, PLA2G10, H4C13, MARCKS, ZXDA, AC004951.5, CCDC188, POLG, ENPP7P11, FERP1, GNS, CASTOR2, TAS2R13, PRXL2A, PPP1R16B, NTAN1,
ATP6V1A, ELAPOR2, PIM3, FNDC11, SRP9P1, ALS2, RP11-350J20.9, STT3B, ACSM6, APELA, RP11-235P11.1, UBQLN4P1, ZNF616, C19orf73, ALYREF, AKR7A2P1, DNASE1L1, RP11-505K9.3, MRPS27, PPM1F, GFM1, PAQR8, RP11-428O23.1, C22orf23, ADAMTS18
